Set: Acute-Phase Reaction
Species: Homo sapiens
Database: Harmonizome dataset HuGE Navigator Gene-Phenotype Associations
Set type: phenotype
Association: gene-phenotype associations by automated GWAS curation
Measurement: genetic association by text-mining

Genes (12):
- APOE (apolipoprotein E)
- CFTR (CF transmembrane conductance regulator)
- CRP (C-reactive protein)
- DRP2 (dystrophin related protein 2)
- F13A1 (coagulation factor XIII A chain)
- FGA (fibrinogen alpha chain)
- FGB (fibrinogen beta chain)
- IL6 (interleukin 6)
- MBL2 (mannose binding lectin 2)
- PTGS2 (prostaglandin-endoperoxide synthase 2)
- SERPINA1 (serpin family A member 1)
- SERPINE1 (serpin family E member 1)
